Gene set: PMC5189935-pmed.1002201.s013.xlsx-HR-HER2- Amplification-12Q15 ERBB2
Species: Homo sapiens
Database: Enrichr library Rummagene kinases
Study: PMC5189935
Set type: gene sets mined from supplementary tables of open-access papers
Resource: https://rummagene.com/

Genes (14):
- LRRC10 (leucine rich repeat containing 10)
- CPM (carboxypeptidase M)
- CCT2 (chaperonin containing TCP1 subunit 2)
- RAB3IP (RAB3A interacting protein)
- PTPRR (protein tyrosine phosphatase receptor type R)
- KCNMB4 (potassium calcium-activated channel subfamily M regulatory beta subunit 4)
- YEATS4 (YEATS domain containing 4)
- BEST3 (bestrophin 3)
- FRS2 (fibroblast growth factor receptor substrate 2)
- PTPRB (protein tyrosine phosphatase receptor type B)
- TSPAN8 (tetraspanin 8)
- CNOT2 (CCR4-NOT transcription complex subunit 2)
- CPSF6 (cleavage and polyadenylation specific factor 6)
- LYZ (lysozyme)
